KIAA1522
Homo sapiens, Harmonizome dataset Pathway Commons Protein-Protein Interactions

KIAA1522.  (NCBI Entrez Gene Database, 57648)

Link: http://www.ncbi.nlm.nih.gov/gene/57648
Set type: interacting protein
Association: protein-protein associations from low-throughput or high-throughput protein-protein interaction data
Measurement: association by data aggregation

Genes (31):
- CCSER2 (coiled-coil serine rich protein 2)
- CEP170B (centrosomal protein 170B)
- CEP192 (centrosomal protein 192)
- CNTROB (centrobin, centriole duplication and spindle assembly protein)
- CPAP (centrosome assembly and centriole elongation protein)
- EIF4EBP1 (eukaryotic translation initiation factor 4E binding protein 1)
- FGFR1OP2 (FGFR1 oncogene partner 2)
- FRYL (FRY like transcription coactivator)
- GFOD1 (Gfo/Idh/MocA-like oxidoreductase domain containing 1)
- HDAC6 (histone deacetylase 6)
- MOB4 (MOB family member 4, phocein)
- NCK1 (NCK adaptor protein 1)
- OFD1 (OFD1 centriole and centriolar satellite protein)
- RABEP1 (rabaptin, RAB GTPase binding effector protein 1)
- RABGEF1 (RAB guanine nucleotide exchange factor 1)
- RALGAPA1 (Ral GTPase activating protein catalytic subunit alpha 1)
- RALGAPB (Ral GTPase activating protein non-catalytic subunit beta)
- SACK1B (scaffolding CK1 anchoring protein B)
- SFRP1 (secreted frizzled related protein 1)
- SH3KBP1 (SH3 domain containing kinase binding protein 1)
- SIKE1 (suppressor of IKBKE 1)
- SLMAP (sarcolemma associated protein)
- SMAD3 (SMAD family member 3)
- STK4 (serine/threonine kinase 4)
- STRIP1 (striatin interacting protein 1)
- STRN (striatin)
- STRN3 (striatin 3)
- STRN4 (striatin 4)
- TAB1 (TGF-beta activated kinase 1 (MAP3K7) binding protein 1)
- UBC (ubiquitin C)
- WWOX (WW domain containing oxidoreductase)
